GO term: negative regulation of intrinsic apoptotic signaling pathway
Species: Canis lupus familiaris
Database: Gene Ontology annotations
Description: Any process that stops, prevents or reduces the frequency, rate or extent of intrinsic apoptotic signaling pathway.
Identifier: GO:2001243
Synonyms: negative regulation of intrinsic apoptotic pathway; negative regulation of intrinsic apoptotic signalling pathway; negative regulation of mitochondrial-mediated apoptotic pathway
Parent terms: is a negative regulation of intracellular signal transduction; is a negative regulation of apoptotic signaling pathway; is a regulation of intrinsic apoptotic signaling pathway
Regulates: negatively regulates intrinsic apoptotic signaling pathway
Child terms with annotated genes: negative regulation of oxidative stress-induced intrinsic apoptotic signaling pathway (13); negative regulation of intrinsic apoptotic signaling pathway in response to osmotic stress (2); negative regulation of intrinsic apoptotic signaling pathway in response to DNA damage (16); negative regulation of endoplasmic reticulum stress-induced intrinsic apoptotic signaling pathway (10); negative regulation of intrinsic apoptotic signaling pathway by p53 class mediator (10); negative regulation of hypoxia-induced intrinsic apoptotic signaling pathway (2); negative regulation of nitrosative stress-induced intrinsic apoptotic signaling pathway (1)
Aspect: biological process
Evidence codes: IBA biological aspect of ancestor; IEA electronic annotation

Genes annotated directly (1):
- HSF4 (heat shock transcription factor 4): involved in, IBA; IEA

Genes annotated directly: involved in, IEA (7):
BCL2, HERPUD1, HYOU1, MMP9, PARL, PINK1, PPIF

Further genes annotated to more specific terms (41):
- ACKR3 (atypical chemokine receptor 3)
- ARHGEF2 (Rho/Rac guanine nucleotide exchange factor 2)
- ARMC10 (armadillo repeat containing 10)
- ATAD5 (ATPase family AAA domain containing 5)
- ATF4 (activating transcription factor 4)
- BAG5 (BAG cochaperone 5)
- CCAR2 (cell cycle and apoptosis regulator 2)
- CD74 (CD74 molecule)
- CDKN2D (cyclin dependent kinase inhibitor 2D)
- CLU (clusterin)
- CREB3 (cAMP responsive element binding protein 3)
- CTNNB1 (catenin beta 1)
- CXCL12 (C-X-C motif chemokine ligand 12)
- DDIAS (DNA damage induced apoptosis suppressor)
- DNAJA1 (DnaJ heat shock protein family (Hsp40) member A1)
- FZD1 (frizzled class receptor 1)
- HIF1A (hypoxia inducible factor 1 subunit alpha)
- IKBKG (inhibitor of nuclear factor kappa B kinase regulatory subunit gamma)
- KDM1A (lysine demethylase 1A)
- LRRK2 (leucine rich repeat kinase 2)
- MAPK7 (mitogen-activated protein kinase 7)
- MARCHF7 (membrane associated ring-CH-type finger 7)
- MDM2 (MDM2 proto-oncogene)
- MDM4 (MDM4 regulator of p53)
- MIF (macrophage migration inhibitory factor)
- NFE2L2 (NFE2 like bZIP transcription factor 2)
- NME5 (NME/NM23 family member 5)
- PPEF1 (protein phosphatase with EF-hand domain 1)
- PRKN (parkin RBR E3 ubiquitin protein ligase)
- PTGER2 (prostaglandin E receptor 2)
- PTPN1 (protein tyrosine phosphatase non-receptor type 1)
- SELENOS (selenoprotein S)
- SFRP2 (secreted frizzled related protein 2)
- SNAI1 (snail family transcriptional repressor 1)
- SNAI2 (snail family transcriptional repressor 2)
- SOD2 (superoxide dismutase 2)
- SYVN1 (synoviolin 1)
- TMEM161A (transmembrane protein 161A)
- TRIM32 (tripartite motif containing 32)
- WNT1 (Wnt family member 1)
- XBP1 (X-box binding protein 1)
